Organism: Homo sapiens
Source: MSigDB 2026.2.Hs, GO biological process

Members (21):
- SOX4 (SRY-box transcription factor 4)
- ISL1 (ISL LIM homeobox 1)
- DLL4 (delta like canonical Notch ligand 4)
- BMP2 (bone morphogenetic protein 2)
- HEY2 (hes related family bHLH transcription factor with YRPW motif 2)
- ZFPM1 (zinc finger protein, FOG family member 1)
- NOTCH1 (notch receptor 1)
- NKX2-5 (NK2 homeobox 5)
- PROX1 (prospero homeobox 1)
- TBX20 (T-box transcription factor 20)
- MESP1 (mesoderm posterior bHLH transcription factor 1)
- SHOX2 (SHOX homeobox 2)
- ENG (endoglin)
- MYH6 (myosin heavy chain 6)
- ACVR1 (activin A receptor type 1)
- TGFB2 (transforming growth factor beta 2)
- NOG (noggin)
- BMPR2 (bone morphogenetic protein receptor type 2)
- NOTCH2 (notch receptor 2)
- GATA4 (GATA binding protein 4)
- BMP10 (bone morphogenetic protein 10)

Set: GOBP_CARDIAC_ATRIUM_MORPHOGENESIS
cardiac atrium morphogenesis
Exact source: GO:0003209
